Organism: Mus musculus
Source: Mouse Genome Informatics, Mammalian Phenotype annotations of single-gene genotypes

Genes whose perturbation gives this phenotype (31):
- Btg3 (BTG anti-proliferation factor 3): Btg3<tm1Tya>/Btg3<tm1Tya> PMID:19068083
- Bub1 (BUB1, mitotic checkpoint serine/threonine kinase): Bub1<tm1.1Jvd>/Bub1<tm2Jvd> PMID:17938250; Bub1<tm1.1Tvd>/Bub1<+> PMID:19117986; Bub1<tm1.1Tvd>/Bub1<tm1.1Tvd> PMID:19117986
- Cbx7 (chromobox 7): Cbx7<tm1Afus>/Cbx7<tm1Afus> PMID:22214847
- Cdkn2c (cyclin dependent kinase inhibitor 2C): Cdkn2c<tm1Yxi>/Cdkn2c<tm1Yxi> PMID:17409423
- Chuk (conserved helix-loop-helix ubiquitous kinase): Chuk<tm2Yhu>/Chuk<tm2Yhu> PMID:23597566
- Col1a1 (collagen, type I, alpha 1): Col1a1<tm11(tetO-Nup88)Jvd>/Col1a1<+> PMID:26731471; Col1a1<tm13(tetO-Nup88)Jvd>/Col1a1<+> PMID:26731471
- Cul9 (cullin 9): Cul9<tm1.2Yxi>/Cul9<+> PMID:21487039; Cul9<tm1.2Yxi>/Cul9<tm1.2Yxi> PMID:21487039
- Dok2 (docking protein 2): Dok2<tm1Ppp>/Dok2<+> PMID:20139980
- Fen1 (flap structure specific endonuclease 1): Fen1<tm2.1Bhsh>/Fen1<tm2.1Bhsh> PMID:24608430
- Fzr1 (fizzy and cell division cycle 20 related 1): Fzr1<tm1.1Mama>/Fzr1<+> PMID:18552834
- Gprc5a (G protein-coupled receptor, family C, group 5, member A): Gprc5a<tm1Rlo>/Gprc5a<tm1Rlo> PMID:18000218; Gprc5a<tm1Rlo>/Gprc5a<+> PMID:18000218
- Hace1 (HECT domain and ankyrin repeat containing, E3 ubiquitin protein ligase 1): Hace1<tm1Pngr>/Hace1<tm1Pngr> PMID:17694067; Hace1<tm1Pngr>/Hace1<+> PMID:17694067
- Kras (Kras proto-oncogene, GTPase): Kras<tm4Tyj>/Kras<+> PMID:17369402; Kras<tm3Tyj>/Kras<tm3Tyj> PMID:27462406; Kras<tm2Tyj>/Kras<+> PMID:11323676; 2 more
- Men1 (multiple endocrine neoplasia 1): Men1<tm1.1Ctre>/Men1<+> PMID:17893233
- Msh2 (mutS homolog 2): Msh2<tm1Htr>/Msh2<+> PMID:9443401; Msh2<tm1Htr>/Msh2<tm1Htr> PMID:9443401
- Nkx2-9 (NK2 homeobox 9): Nkx2-9<tm1Jlck>/Nkx2-9<tm1Jlck> PMID:17079460
- Pinx1 (PIN2/TERF1 interacting, telomerase inhibitor 1): Pinx1<tm1.1Kplu>/Pinx1<+> PMID:21436583
- Plk3 (polo like kinase 3): Plk3<tm1Dai>/Plk3<tm1Dai> PMID:18519666
- Pold1 (polymerase (DNA directed), delta 1, catalytic subunit): Pold1<tm1.1Bdp>/Pold1<tm1.1Bdp> PMID:19805137
- Pole (polymerase (DNA directed), epsilon): Pole<tm1.1Bdp>/Pole<tm1.1Bdp> PMID:19805137
- Ppp2r1a (protein phosphatase 2, regulatory subunit A, alpha): Ppp2r1a<tm2.1Wltr>/Ppp2r1a<+> PMID:21791616; Ppp2r1a<tm1.2Wltr>/Ppp2r1a<+> PMID:21791616; Ppp2r1a<tm1.2Wltr>/Ppp2r1a<tm2.1Wltr> PMID:21791616
- Psmb9 (proteasome (prosome, macropain) subunit, beta type 9 (large multifunctional peptidase 2)): Psmb9<tm1Stl>/Psmb9<tm1Stl> PMID:11782352
- Rb1 (RB transcriptional corepressor 1): Rb1<tm1Tyj>/Rb1<+> PMID:17893233
- S1pr2 (sphingosine-1-phosphate receptor 2): S1pr2<tm1Ajml>/S1pr2<tm1Ajml> PMID:19903857
- Sirt2 (sirtuin 2): Sirt2<tm1.1Cxd>/Sirt2<tm1.1Cxd> PMID:22014574
- Smad4 (SMAD family member 4): Smad4<m4Mag>/Smad4<+> PMID:16518688
- Spry2 (sprouty RTK signaling antagonist 2): Spry2<tm1Mrt>/Spry2<tm1Mrt> PMID:17369402
- Tom1l2 (target of myb1-like 2 (chicken)): Tom1l2<Gt(XG909)Byg>/Tom1l2<Gt(XG909)Byg> PMID:18343975; Tom1l2<Gt(XG909)Byg>/Tom1l2<+> PMID:18343975
- Usp24 (ubiquitin specific peptidase 24): Usp24<Gt(XB614)Byg>/Usp24<+> PMID:33355202
- Wwox (WW domain-containing oxidoreductase): Wwox<tm1Ria>/Wwox<+> PMID:17360458
- Xpc (xeroderma pigmentosum, complementation group C): Xpc<tm1Ecf>/Xpc<tm1Ecf> PMID:16141330

Further genes annotated to more specific terms (71):
- Scrib (scribbled planar cell polarity)
- Robo1 (roundabout guidance receptor 1)
- Rassf5 (Ras association (RalGDS/AF-6) domain family member 5)
- Rassf1 (Ras association (RalGDS/AF-6) domain family member 1)
- Prdm2 (PR domain containing 2, with ZNF domain)
- Fdxr (ferredoxin reductase)
- Cdkn1b (cyclin dependent kinase inhibitor 1B)
- Slc33a1 (solute carrier family 33 (acetyl-CoA transporter), member 1)
- Lpo (lactoperoxidase)
- Nbn (nibrin)
- Nf1 (neurofibromin 1)
- Eaf2 (ELL associated factor 2)
- Tsc2 (TSC complex subunit 2)
- Nudt1 (nudix hydrolase 1)
- Hic1 (hypermethylated in cancer 1)
- Bin3 (bridging integrator 3)
- Lmo7 (LIM domain only 7)
- F3 (coagulation factor III, tissue factor)
- Lzts1 (leucine zipper, putative tumor suppressor 1)
- Dkc1 (dyskeratosis congenita 1, dyskerin)
- Abraxas1 (BRCA1 A complex subunit)
- Dok1 (docking protein 1)
- Trim62 (tripartite motif-containing 62)
- Mlh1 (mutL homolog 1)
- Dna2 (DNA replication helicase/nuclease 2)
- Gpx7 (glutathione peroxidase 7)
- Klf14 (Kruppel-like transcription factor 14)
- Tpx2 (TPX2, microtubule-associated)
- Trp73 (transformation related protein 73)
- Smg1 (SMG1 nonsense mediated mRNA decay associated PI3K related kinase)
- Mad1l1 (MAD1 mitotic arrest deficient 1-like 1)
- Ranbp2 (RAN binding protein 2)
- S100a4 (S100 calcium binding protein A4)
- Dclre1a (DNA cross-link repair 1A)
- Prf1 (perforin 1 (pore forming protein))
- Pcbp4 (poly(rC) binding protein 4)
- Tbrg1 (transforming growth factor beta regulated gene 1)
- Il12rb2 (interleukin 12 receptor, beta 2)
- Trp63 (transformation related protein 63)
- Ndrg2 (N-myc downstream regulated gene 2)
- Prdx1 (peroxiredoxin 1)
- Braf (B-Raf proto-oncogene, serine/threonine kinase)
- Becn1 (beclin 1, autophagy related)
- Nf2 (neurofibromin 2)
- E2f1 (E2F transcription factor 1)
- Cdkn2a (cyclin dependent kinase inhibitor 2A)
- Tgfbi (transforming growth factor, beta induced)
- Aurka (aurora kinase A)
- Mcm4 (minichromosome maintenance complex component 4)
- Bap1 (Brca1 associated protein 1)
- Hck (Hck proto-oncogene, Src family tyrosine kinase)
- Ifng (interferon gamma)
- Bub1b (BUB1B, mitotic checkpoint serine/threonine kinase)
- Usp44 (ubiquitin specific peptidase 44)
- Srpx (sushi-repeat-containing protein)
- Cdkn1a (cyclin dependent kinase inhibitor 1A)
- Abraxas2 (BRISC complex subunit)
- Ogg1 (8-oxoguanine DNA-glycosylase 1)
- Ssbp2 (single-stranded DNA binding protein 2)
- Plk1 (polo like kinase 1)
- Atad5 (ATPase family, AAA domain containing 5)
- Dnai7 (dynein axonemal intermediate chain 7)
- Mad2l1 (MAD2 mitotic arrest deficient-like 1)
- Sptbn1 (spectrin beta, non-erythrocytic 1)
- Dok3 (docking protein 3)
- Tnk1 (tyrosine kinase, non-receptor, 1)
- Rint1 (RAD50 interactor 1)
- Trp53 (transformation related protein 53)
- Xpa (xeroderma pigmentosum, complementation group A)
- Smad9 (SMAD family member 9)
- Cep57 (centrosomal protein 57)

Phenotype: increased lung tumor incidence
greater than the expected number of neoplasms in the lung, usually in the form of a distinct mass, in a specific population in a given time period
Identifier: MP:0008014
Synonyms: increased lung tumour incidence
Parent terms: is a abnormal lung morphology; is a increased respiratory system tumor incidence
Child terms with annotated genes: increased lung adenoma incidence (33); increased lung carcinoma incidence (71)
